# dystonia 30

Organism: Rattus norvegicus
Source: Alliance of Genome Resources disease annotations
Evidence codes: IEA electronic annotation

A dystonia characterized by the onset of symptoms in the first decades of life, with oromandibular, cervical, bulbar, or upper limb dystonia, and usually show slow progression to generalized dystonia. Some patients may lose ambulation and have neurocognitive impairment, including mild intellectual disability or psychiatric manifestations with has material basis in heterozygous mutation in the VPS16 gene on chromosome 20p13.

Associated genes (1):
- Vps16 (VPS16 core subunit of CORVET and HOPS complexes): implicated via orthology, IEA based on VPS16 (Hsa)

Identifier: DOID:0060937
Synonyms: DYT30; VPS16-associated disorder; VPS16-related condition
Parent terms: is a autosomal dominant disease; is a dystonia
